# purine nucleobase biosynthetic process

Organism: Candida tropicalis MYA-3404
Source: Gene Ontology annotations
Aspect: biological process
Evidence codes: IEA electronic annotation

The chemical reactions and pathways resulting in the formation of purine nucleobases, one of the two classes of nitrogen-containing ring compounds found in DNA and RNA, which include adenine and guanine.

Genes annotated directly (1):
- ADE5,7 (bifunctional aminoimidazole ribotide synthase/glycinamide ribotide synthase): acts upstream of or within, IEA

Further genes annotated to more specific terms (6):
ADE8, GRF10, BAS1, APT1, ADE1, ADE2

Identifier: GO:0009113
Synonyms: purine base anabolism; purine base biosynthesis; purine base biosynthetic process; purine base formation; purine base synthesis
Parent terms: is a purine nucleobase metabolic process; is a nucleobase biosynthetic process; is a purine-containing compound biosynthetic process
Child terms with annotated genes: purine nucleobase salvage (1); adenine biosynthetic process (7)
